GO term: negative regulation of protein localization to plasma membrane
Species: Canis lupus familiaris
Database: Gene Ontology annotations
Description: Any process that stops, prevents or reduces the frequency, rate or extent of protein localization to plasma membrane.
Identifier: GO:1903077
Synonyms: down regulation of protein localisation in plasma membrane; down regulation of protein localization in plasma membrane; down regulation of protein localization to plasma membrane; down-regulation of protein localisation in plasma membrane; down-regulation of protein localization in plasma membrane; down-regulation of protein localization to plasma membrane
Parent terms: is a regulation of protein localization to plasma membrane; is a negative regulation of protein localization to cell periphery; is a negative regulation of protein localization to membrane
Regulates: negatively regulates protein localization to plasma membrane
Child terms with annotated genes: negative regulation of Golgi to plasma membrane protein transport (4)
Aspect: biological process
Evidence codes: IEA electronic annotation

Genes annotated directly: involved in, IEA (9):
ABI3 AP2M1 CLTC GBP1 LRRC15 PPP2R5A TGFB1 TMBIM1 WNK4

Further genes annotated to more specific terms (4):
- ANXA13 (annexin A13)
- CSK (C-terminal Src kinase)
- LYPLAL1 (lysophospholipase like 1)
- PKDCC (protein kinase domain containing, cytoplasmic)
